GO0030165 pdz domain binding
Homo sapiens, miEAA, miRWalk GO mature

microRNAs (106):
- hsa-miR-7-5p
- hsa-miR-216a-5p
- hsa-miR-338-3p
- hsa-miR-20a-5p
- hsa-miR-30a-5p
- hsa-miR-32-5p
- hsa-miR-26b-5p
- hsa-miR-744-5p
- hsa-miR-26a-5p
- hsa-miR-107
- hsa-miR-192-5p
- hsa-mir-31
- hsa-miR-23a-3p
- hsa-miR-124-3p
- hsa-miR-181a-5p
- hsa-miR-519c-3p
- hsa-miR-146a-5p
- hsa-miR-519d-3p
- hsa-miR-186-5p
- hsa-miR-30e-5p
- hsa-miR-101-3p
- hsa-miR-34a-5p
- hsa-miR-125b-5p
- hsa-miR-335-5p
- hsa-miR-18a-3p
- hsa-miR-132-3p
- hsa-miR-29b-3p
- hsa-miR-20b-5p
- hsa-miR-103a-3p
- hsa-miR-509-3p
- hsa-miR-222-3p
- hsa-miR-31-5p
- hsa-miR-155-5p
- hsa-miR-484
- hsa-miR-3200-3p
- hsa-miR-421
- hsa-miR-940
- hsa-miR-30c-5p
- hsa-miR-214-3p
- hsa-miR-433-3p
- hsa-miR-206
- hsa-miR-137-3p
- hsa-miR-30b-3p
- hsa-miR-326
- hsa-miR-193b-3p
- hsa-miR-149-5p
- hsa-miR-106b-5p
- hsa-mir-106a
- hsa-miR-320a-3p
- hsa-miR-22-3p
- hsa-miR-877-3p
- hsa-miR-324-3p
- hsa-miR-455-3p
- hsa-miR-183-5p
- hsa-miR-548b-3p
- hsa-miR-100-5p
- hsa-miR-1-3p
- hsa-miR-24-3p
- hsa-mir-106b
- hsa-miR-1229-3p
- hsa-miR-33a-5p
- hsa-miR-122-5p
- hsa-miR-374b-5p
- hsa-miR-200c-3p
- hsa-miR-423-5p
- hsa-let-7c-5p
- hsa-miR-562
- hsa-miR-590-3p
- hsa-miR-18a-5p
- hsa-miR-16-5p
- hsa-miR-9-5p
- hsa-miR-324-5p
- hsa-miR-296-3p
- hsa-miR-10a-5p
- hsa-miR-218-5p
- hsa-miR-21-5p
- hsa-miR-519a-3p
- hsa-miR-19b-3p
- hsa-miR-93-5p
- hsa-miR-215-5p
- hsa-miR-141-3p
- hsa-miR-148b-3p
- hsa-miR-98-5p
- hsa-miR-145-5p
- hsa-miR-30b-5p
- hsa-let-7b-5p
- hsa-miR-320b
- hsa-miR-1301-3p
- hsa-miR-217-5p
- hsa-miR-93-3p
- hsa-miR-19a-3p
- hsa-miR-181b-5p
- hsa-miR-23b-3p
- hsa-miR-769-5p
- hsa-miR-494-3p
- hsa-miR-17-5p
- hsa-miR-144-3p
- hsa-miR-221-3p
- hsa-miR-375-3p
- hsa-miR-342-3p
- hsa-miR-331-3p
- hsa-miR-29a-3p
- hsa-miR-15a-5p
- hsa-miR-204-5p
- hsa-let-7i-5p
- hsa-let-7d-5p
